# KICSTOR complex

Organism: Rattus norvegicus
Source: Gene Ontology annotations
Aspect: cellular component
Evidence codes: IBA biological aspect of ancestor; IEA electronic annotation; ISO sequence orthology

A protein complex that regulates the TORC1 signaling pathway in response to nutrients. The KICSTOR complex is composed of KPTN, ITFG2, C12orf66 and SZT2.

Genes annotated directly (4):
- Kptn (kaptin (actin binding protein)): part of, ISO
- Szt2 (SZT2 subunit of KICSTOR complex): part of, IBA; IEA; ISO
- Kics2 (KICSTOR subunit 2): part of, IBA; ISO
- Itfg2 (integrin alpha FG-GAP repeat containing 2): part of, ISO

Identifier: GO:0140007
Parent terms: is a protein-containing complex
